Organism: Rattus norvegicus
Source: Gene Ontology annotations
Aspect: biological process
Evidence codes: IDA direct assay; IEA electronic annotation; IEP expression pattern; IMP mutant phenotype; ISO sequence orthology; NAS non-traceable author statement

Genes annotated directly (11):
- Rsad2 (radical S-adenosyl methionine domain containing 2): involved in, IDA PMID:10698968
- Smad5 (SMAD family member 5): involved in, NAS PMID:11920662
- Ccdc134 (coiled-coil domain containing 134): involved in, IEA; ISO
- Sfrp1 (secreted frizzled-related protein 1): involved in, IMP PMID:15677765; IEA
- Gdf10 (growth differentiation factor 10): involved in, IEP PMID:12270110
- Six2 (SIX homeobox 2): involved in, ISO
- Prl (prolactin): involved in, IMP PMID:17218965
- Ptger4 (prostaglandin E receptor 4): acts upstream of or within, ISO | involved in, IEA
- Acvr1 (activin A receptor type 1): involved in, ISO
- Tent5a (terminal nucleotidyltransferase 5A): involved in, ISO
- Esrra (estrogen related receptor, alpha): involved in, IMP PMID:12193582

Genes annotated directly: acts upstream of or within, ISO (12):
Egr2, Csf1, Pbx1, Creb3l1, Mapk3, Runx2, Intu, Fgfr3, Mapk14, Dhrs3, Mapk1, P3h1

Further genes annotated to more specific terms (125):
Gata1, Bmp3, Rbpj, Mdk, Mir222, Gfra4, Lrp6, Bmp2, Adgrv1, Tph1, Acvr2b, Sox11, Ddr2, Atraid, Suv39h1, Bmp4, Twist1, Kremen2, Slc20a2, Ccn1, Pkdcc, Calcr, Sost, Ptk2b, Nfe2,
Scube2, Srgn, Omd, Tmem53, Adrb2, Ltbp3, Asxl2, Bcl2, Tob2, Grem1, Tmem119, Tac1, Thrb, Ptpn11, Tacr1, Ccr1, Actn3, Comp, Sgms2, Zmpste24, Pla2g4a, Pth, Kl, Fgf23, Nbr1,
Bglap, Bmpr1a, Vdr, Smad2, Rflna, Acvr1b, Nell1, Bmp2k, Ccl3, Acvr2a, Zbtb16, Tfap2a, Ptger2, Ccn3, Setd2, Fzd9, P2ry2, Rflnb, Trpm4, Sox9, Chsy1, Smad6, Ankh, Isg15, Wnt5a,
Kremen1, Adgrg6, Mia3, Nipbl, Dmp1, Matn1, Smurf1, Oxt, Bmp7, Bcor, Atp2b1, Smad3, Ecm1, Notch1, Ahsg, Lrp4, Bmpr1b, Mgp, Slc8a1, Mef2c, Mepe, S1pr1, Bmpr2, Wnt10b, Ano6,
Dlk1, Osr2, Csf1r, P2rx7, Tgfb1, Alox5, Txlng, Bmp6, Osr1, Gpm6b, Ptn, Adcy10, Wnt4, Fam20c, Fbn2, Mkx, Enpp1, Cd276, Cyp27b1, Dkk1, Smad7, Calca, Gja1, Hif1a, Notum

GO term: regulation of ossification
Any process that modulates the frequency, rate or extent of ossification, the formation of bone or of a bony substance or the conversion of fibrous tissue or of cartilage into bone or a bony substance.
Identifier: GO:0030278
Synonyms: regulation of bone biosynthesis; regulation of bone formation
Parent terms: is a regulation of multicellular organismal process
Regulates: regulates ossification
Child terms with annotated genes: negative regulation of ossification (54); regulation of bone mineralization (86); positive regulation of ossification (65)
